cellular response to estradiol stimulus
Homo sapiens, Harmonizome dataset GO Biological Process Annotations 2023

Any process that results in a change in state or activity of a cell (in terms of movement, secretion, enzyme production, gene expression, etc.) as a result of stimulus by estradiol, a C18 steroid hormone hydroxylated at C3 and C17 that acts as a potent estrogen. (Gene Ontology, GO_0071392)

Link: http://amigo.geneontology.org/amigo/term/GO_0071392
Set type: biological process
Association: gene-biological process associations from curated gene annotations
Measurement: association by literature curation

Genes (21):
NCOA3, ESR1, CRHBP, LCOR, NRIP1, POU4F1, GPER1, MYOG, EGFR, SFRP1, RUVBL2, MYOD1, CCDC62, RAMP3, KAT5, H2AZ1, POU4F2, ZNF703, SSTR2, MIMS2, SSTR1
